Organism: Mus musculus
Source: miEAA, miRTarBase mature

microRNAs (1):
mmu-miR-19b-3p

microRNA set: Itga6
